electron-transferring-flavoprotein dehydrogenase activity (GO:0004174)
Mus musculus, miEAA, GO Annotations indirect mature

microRNAs (2):
- mmu-miR-17-5p
- mmu-miR-541-5p
